Organism: Homo sapiens
Source: miEAA, NPInter mature

microRNAs (14):
- hsa-miR-143-3p
- hsa-miR-3184-3p
- hsa-miR-365a-3p
- hsa-miR-4644
- hsa-miR-423-5p
- hsa-miR-365b-3p
- hsa-miR-4770
- hsa-miR-1249-3p
- hsa-miR-339-5p
- hsa-miR-6088
- hsa-miR-1224-3p
- hsa-miR-370-3p
- hsa-miR-6893-3p
- hsa-miR-532-3p

microRNA set: NONHSAG039651
